Organism: Homo sapiens
Source: miEAA, NPInter mature

microRNAs (17):
hsa-miR-532-3p, hsa-miR-92a-1-5p, hsa-miR-187-3p, hsa-miR-92b-3p, hsa-miR-500b-5p, hsa-miR-367-3p, hsa-miR-519d-3p, hsa-miR-384, hsa-miR-365a-3p, hsa-miR-25-3p, hsa-miR-365b-3p, hsa-miR-362-5p, hsa-miR-155-3p, hsa-miR-1306-3p, hsa-miR-655-3p, hsa-miR-526b-3p, hsa-miR-363-5p

microRNA set: NONHSAG022392
